Organism: Danio rerio
Source: Gene Ontology annotations
Aspect: biological process
Evidence codes: IMP mutant phenotype

Genes annotated directly (1):
- fev (FEV transcription factor, ETS family member): acts upstream of or within, IMP PMID:32231307

Further genes annotated to more specific terms (47):
- tcf7l2 (transcription factor 7 like 2)
- tcf7 (transcription factor 7)
- ada2b (adenosine deaminase 2b)
- rasa3 (RAS p21 protein activator 3)
- itga4 (integrin subunit alpha 4)
- dlc (deltaC)
- krit1 (KRIT1 ankyrin repeat containing)
- nr2f2 (nuclear receptor subfamily 2, group F, member 2)
- kdr (kinase insert domain receptor (a type III receptor tyrosine kinase))
- kdrl (kinase insert domain receptor like)
- eng (endoglin)
- sh3kbp1 (SH3-domain kinase binding protein 1)
- tjp3 (tight junction protein 3)
- shhb (sonic hedgehog signaling molecule b)
- marcksl1b (MARCKS-like 1b)
- ets1 (ETS proto-oncogene 1, transcription factor)
- tcf7l1a (transcription factor 7 like 1a)
- pou3f2b (POU class 3 homeobox 2b)
- stab2 (stabilin 2)
- ptprbl (protein tyrosine phosphatase receptor type B, like)
- ubiad1 (UbiA prenyltransferase domain containing 1)
- amotl2b (angiomotin like 2b)
- cdh5 (cadherin 5)
- ptger3 (prostaglandin E receptor 3 (subtype EP3))
- ezh1 (enhancer of zeste 1 polycomb repressive complex 2 subunit)
- tnfrsf21 (tumor necrosis factor receptor superfamily, member 21)
- sytl2b (synaptotagmin-like 2b)
- msna (moesin a)
- pard3ab (par-3 family cell polarity regulator alpha, b)
- shha (sonic hedgehog signaling molecule a)
- sytl2a (synaptotagmin-like 2a)
- tcf7l1b (transcription factor 7 like 1b)
- ppp2r2aa (protein phosphatase 2, regulatory subunit B, alpha a)
- meis1b (Meis homeobox 1 b)
- tll1 (tolloid-like 1)
- smo (smoothened, frizzled class receptor)
- lclat1 (lysocardiolipin acyltransferase 1)
- fn1a (fibronectin 1a)
- si:ch211-167j9.5 (si:ch211-167j9.5)
- ppp2r2ab (protein phosphatase 2, regulatory subunit B, alpha b)
- tjp2a (tight junction protein 2a (zona occludens 2))
- npas4l (neuronal PAS domain protein 4 like)
- tnfrsf19 (tumor necrosis factor receptor superfamily, member 19)
- mib1 (MIB E3 ubiquitin protein ligase 1)
- marcksl1a (MARCKS-like 1a)
- fbn3 (fibrillin 3)
- amotl2a (angiomotin like 2a)

GO term: endothelium development
The process whose specific outcome is the progression of an endothelium over time, from its formation to the mature structure. Endothelium refers to the layer of cells lining blood vessels, lymphatics, the heart, and serous cavities, and is derived from bone marrow or mesoderm. Corneal endothelium is a special case, derived from neural crest cells.
Identifier: GO:0003158
Parent terms: is a epithelium development
Child terms with annotated genes: morphogenesis of an endothelium (13); endothelial cell differentiation (35)
